# positive regulation of transcription from RNA polymerase II promoter by glucose (GO:0000432)

Organism: Homo sapiens
Source: miEAA, GO Annotations indirect mature

microRNAs (29):
- hsa-miR-93-3p
- hsa-miR-1343-5p
- hsa-miR-124-3p
- hsa-let-7c-5p
- hsa-miR-149-5p
- hsa-miR-199a-3p
- hsa-miR-3167
- hsa-miR-6081
- hsa-miR-362-3p
- hsa-miR-6716-5p
- hsa-miR-939-5p
- hsa-miR-320a-3p
- hsa-miR-200a-3p
- hsa-miR-1185-1-3p
- hsa-miR-450a-1-3p
- hsa-miR-92b-3p
- hsa-miR-4668-5p
- hsa-miR-1185-2-3p
- hsa-miR-876-5p
- hsa-miR-1912-3p
- hsa-miR-711
- hsa-miR-211-3p
- hsa-miR-10a-5p
- hsa-miR-339-5p
- hsa-miR-1295b-5p
- hsa-miR-1290
- hsa-miR-335-5p
- hsa-miR-6510-5p
- hsa-miR-187-3p
